# HEYL (hes related family bHLH transcription factor with YRPW motif like)

Organism: Homo sapiens
Source: ChEA3 tissue library, retina
Content: genes co-expressed with the factor in samples of this tissue

Co-expressed genes (300):
NCAM1, ASCL1, MAB21L1, AIF1L, TRIM67, NSG2, MYB, DENND11, MOB3B, SORCS1, TFAP2B, CADM3, NR2E1, SOX2, SRGAP3, FBXW7, CXXC4, NES, PTPRZ1, GLI3, FAM184B, FABP7, BHLHE22, SYT6, MAGI1,
STON1, PLPPR1, GRIN3A, SORCS2, RBM5, LRRTM2, KIT, LRRN3, TMTC2, CUX2, ZNF248, SLC25A27, ZFP62, ILDR2, CELF2, RIMBP2, ZNF662, POGZ, CLK4, GPM6A, C2CD5, KDR, CASTOR3P, TOX3, SOX4,
MTERF4, CYP4F25P, MPPED2, BACH2, MSL2, MTERF2, GTF2IRD2B, RSPO2, SEMA6A, KMT5B, ZNF300, ZNF704, NEUROG2, EPHB2, ARHGEF26, LGI4, CLK1, NWD2, LGR4, ZNF608, ZSWIM5, PTPRO, PTPRD, CACNA2D2, SRRM4,
RIPOR2, EPC2, RASA4, SCN2A, NEUROD4, RGS8, VSTM2B, EPC1, NRCAM, GRIA1, ZNF3, GRIA4, HECTD2, GRIP1, SF3B1, RNF144A, RHBDL3, TRIB2, PNISR, TIA1, CSRNP3, GTF2IP1, GATB, DMTF1, CREBZF,
WDR19, TTC14, C11orf87, THSD7A, ADGRL2, RORB, ADGRA1, MRPL9P1, MVB12B, ZEB2, CCDC88A, RIMS3, AP002530.2, RBM4B, GLCCI1, EPM2AIP1, DCLK2, STAG3, ZNF641, SENP7, ZNF354C, CLVS1, PCDH19, RNPC3, LHX9,
ZBED5, LSM11, UBN2, AGAP4, MSI1, PAX6, ZNF84, ARHGAP21, C3orf70, PHC1, PCGF3, CNOT2, MED13L, VSX2, TOP2B, PAN3, CGN, PRRT4, MEIS1, YTHDC1, CTD-2195M15.1, DTX4, PRDM13, ZNF117, MEX3A,
ARK2C, CLASP2, DAPK1, SULT1C4, FAM110B, ART3, MDGA1, VASH2, KLHDC8A, HEY2, USP47, NR2C2, ZNF596, CRIP3, SUPT7L, P2RY1, SNRPGP10, CRACD, ZDHHC8BP, MLLT10, SEMA5B, CREB1, SATB1, KIDINS220, CCNG2,
TMTC4, PCYT1B, PLXNA2, CEP41, TFDP2, OGA, TFAP2A, RP11-480N24.4, NXF2B, ERV3-1, ZKSCAN7, IP6K2, NKTR, RP11-798K23.5, ZNF135, AGO4, ZNF385D, RPL12P30, ADAM22, MARCKS, FEZF2, DPY19L2, ANGPTL1, PURG, MAPK8,
DCAF8, CCDC14, COMMD3, KLF12, PTCH1, NNAT, RALYL, GRIK2, PROKR1, PSD2, DDX17, EML4, TRIM52, MEGF10, PKIA, PBX1, ADGRB3, FYN, PLXNC1, TRIM24, STOX2, PRDM1, JAKMIP2, FAM168A, TFAP2C,
UHRF2, ARHGEF19, CIB4, RBM33, L1TD1, IGSF9B, KMT2E, METTL3, KAT6B, B3GALT2, UBXN7, ZSCAN26, HNRNPH1, ZNF454, SCYL3, WDR48, C2orf68, TCP11X2, BCHE, SECISBP2, ZXDC, DLG2, CPNE4, SSBP2, SLC35E2B,
PTMA, HNRNPDL, OLFML2B, POU3F2, KANSL3, MED28, CHD7, KIAA0408, TNKS, TRMT13, MARCHF8, WASH5P, SRSF5, TRIM9, RBM6, PCDHB15, ZNF767P, SCN3A, ARGLU1, SOX14, KDM3A, TRAK1, LMBR1L, ADHFE1, ZHX2,
AC009963.3, FUBP1, SLC4A8, BARHL2, GRIA2, CTD-2057J6.2, EEPD1, RSRC2, NSD3, EFNB2, C9orf72, TRIM71, DACH1, ST6GAL2, AC073464.7, TSC1, KIAA1549, KAT6A, EMSY, SLCO5A1, GRM3, ZDHHC17, RALGPS1, BMAL1, FXYD6
